Organism: Homo sapiens
Source: Harmonizome dataset CTD Gene-Chemical Interactions
Set type: chemical
Association: gene-chemical associations by manual literature curation
Measurement: association by literature curation

Genes (11):
- CASP3 (caspase 3)
- CASP8 (caspase 8)
- GSK3B (glycogen synthase kinase 3 beta)
- RPS6KB1 (ribosomal protein S6 kinase B1)
- AIFM1 (apoptosis inducing factor mitochondria associated 1)
- PARP1 (poly(ADP-ribose) polymerase 1)
- BCL2 (BCL2 apoptosis regulator)
- AKT1 (AKT serine/threonine kinase 1)
- DDIT3 (DNA damage inducible transcript 3)
- CASP9 (caspase 9)
- HSPA5 (heat shock protein family A (Hsp70) member 5)

Set: gambogic acid
A pyranoxanthone that has formula C38H44O8. (Chemical Entities of Biological Interest Ontology, CHEBI_67521)
Link: http://ctdbase.org/detail.go?type=chem&acc=C052659
